Gene list: mrna binding
Species: Homo sapiens
Database: Harmonizome dataset GO Molecular Function Annotations 2015
Description: Interacting selectively and non-covalently with messenger RNA (mRNA), an intermediate molecule between DNA and protein. mRNA includes UTR and coding sequences, but does not contain introns. (Gene Ontology, GO_0003729)
Link: http://amigo.geneontology.org/amigo/term/GO:0003729
Set type: molecular function

Genes (119):
- ACO1 (aconitase 1)
- ADARB1 (adenosine deaminase RNA specific B1)
- AGO2 (argonaute RISC catalytic component 2)
- AUH (AU RNA binding methylglutaconyl-CoA hydratase)
- C1QBP (complement C1q binding protein)
- CALR (calreticulin)
- CARHSP1 (calcium regulated heat stable protein 1)
- CELF1 (CUGBP Elav-like family member 1)
- CELF3 (CUGBP Elav-like family member 3)
- CELF4 (CUGBP Elav-like family member 4)
- CIRBP (cold inducible RNA binding protein)
- CLUH (CLUH binding protein of NUMT mRNA)
- CPEB1 (cytoplasmic polyadenylation element binding protein 1)
- CPEB2 (cytoplasmic polyadenylation element binding protein 2)
- CPEB3 (cytoplasmic polyadenylation element binding protein 3)
- CPSF1 (cleavage and polyadenylation specific factor 1)
- CPSF6 (cleavage and polyadenylation specific factor 6)
- CRYZ (crystallin zeta)
- CSTF3 (cleavage stimulation factor subunit 3)
- DAZL (deleted in azoospermia like)
- DCP1B (decapping mRNA 1B)
- DDX3X (DEAD-box helicase 3 X-linked)
- DHFR (dihydrofolate reductase)
- DHFR2 (dihydrofolate reductase 2)
- DXO (decapping exoribonuclease)
- EEFSEC (eukaryotic elongation factor, selenocysteine-tRNA specific)
- EIF4A1 (eukaryotic translation initiation factor 4A1)
- EIF4A3 (eukaryotic translation initiation factor 4A3)
- ELAVL1 (ELAV like RNA binding protein 1)
- ELAVL2 (ELAV like RNA binding protein 2)
- ELAVL4 (ELAV like RNA binding protein 4)
- ESRP1 (epithelial splicing regulatory protein 1)
- ESRP2 (epithelial splicing regulatory protein 2)
- FECH (ferrochelatase)
- FMR1 (fragile X messenger ribonucleoprotein 1)
- FXR1 (FMR1 autosomal homolog 1)
- FXR2 (FMR1 autosomal homolog 2)
- FYTTD1 (forty-two-three domain containing 1)
- G3BP1 (G3BP stress granule assembly factor 1)
- GRSF1 (G-rich RNA sequence binding factor 1)
- HNRNPAB (heterogeneous nuclear ribonucleoprotein A/B)
- HNRNPC (heterogeneous nuclear ribonucleoprotein C)
- HNRNPLL (heterogeneous nuclear ribonucleoprotein L like)
- IGF2BP1 (insulin like growth factor 2 mRNA binding protein 1)
- IGF2BP2 (insulin like growth factor 2 mRNA binding protein 2)
- IGF2BP3 (insulin like growth factor 2 mRNA binding protein 3)
- IREB2 (iron responsive element binding protein 2)
- KHSRP (KH-type splicing regulatory protein)
- LARP1 (La ribonucleoprotein 1, translational regulator)
- LIN28A (lin-28 RNA binding posttranscriptional regulator A)
- LUC7L (LUC7 like)
- LUC7L2 (LUC7 like 2, pre-mRNA splicing factor)
- LUC7L3 (LUC7 like 3 pre-mRNA splicing factor)
- MBD2 (methyl-CpG binding domain protein 2)
- MECP2 (methyl-CpG binding protein 2)
- NANOS2 (nanos C2HC-type zinc finger 2)
- NOCT (nocturnin)
- NOVA1 (NOVA alternative splicing regulator 1)
- NSRP1 (nuclear speckle splicing regulatory protein 1)
- NUDT16 (nudix hydrolase 16)
- NUDT21 (nudix hydrolase 21)
- NXF1 (nuclear RNA export factor 1)
- NXF3 (nuclear RNA export factor 3)
- PAIP2 (poly(A) binding protein interacting protein 2)
- PARK7 (Parkinsonism associated deglycase)
- PARN (poly(A)-specific ribonuclease)
- PCF11 (PCF11 cleavage and polyadenylation factor subunit)
- PIWIL1 (piwi like RNA-mediated gene silencing 1)
- PIWIL2 (piwi like RNA-mediated gene silencing 2)
- PTBP2 (polypyrimidine tract binding protein 2)
- PUM3 (pumilio RNA binding family member 3)
- PURB (purine rich element binding protein B)
- QKI (QKI, KH domain containing RNA binding)
- RARA (retinoic acid receptor alpha)
- RBFOX2 (RNA binding fox-1 homolog 2)
- RBM24 (RNA binding motif protein 24)
- RBM25 (RNA binding motif protein 25)
- RBM38 (RNA binding motif protein 38)
- RBM4 (RNA binding motif protein 4)
- RBM5 (RNA binding motif protein 5)
- RBM8A (RNA binding motif protein 8A)
- RBMS3 (RNA binding motif single stranded interacting protein 3)
- RBMX (RNA binding motif protein X-linked)
- RBMY1A1 (RNA binding motif protein Y-linked family 1 member A1)
- RC3H1 (ring finger and CCCH-type domains 1)
- RC3H2 (ring finger and CCCH-type domains 2)
- RNF20 (ring finger protein 20)
- RNF40 (ring finger protein 40)
- RNPS1 (RNA binding protein with serine rich domain 1)
- RPL35 (ribosomal protein L35)
- RPL7 (ribosomal protein L7)
- RPS13 (ribosomal protein S13)
- RPS14 (ribosomal protein S14)
- RPS2 (ribosomal protein S2)
- RPS3 (ribosomal protein S3)
- RPS5 (ribosomal protein S5)
- SECISBP2 (SECIS binding protein 2)
- SERBP1 (SERPINE1 mRNA binding protein 1)
- SLBP (stem-loop histone mRNA binding protein)
- SNRPC (small nuclear ribonucleoprotein polypeptide C)
- SRRM4 (serine/arginine repetitive matrix 4)
- SRSF1 (serine and arginine rich splicing factor 1)
- SSB (small RNA binding exonuclease protection factor La)
- TARDBP (TAR DNA binding protein)
- TDRD7 (tudor domain containing 7)
- THOC5 (THO complex subunit 5)
- TPR (translocated promoter region, nuclear basket protein)
- TRA2B (transformer 2 beta homolog)
- TSN (translin)
- TUT1 (terminal uridylyl transferase 1, U6 snRNA-specific)
- TYMS (thymidylate synthetase)
- UPF3B (UPF3B regulator of nonsense mediated mRNA decay)
- XPO5 (exportin 5)
- YBX2 (Y-box binding protein 2)
- YBX3 (Y-box binding protein 3)
- ZFP36 (ZFP36 zinc finger CCCH-type)
- ZFP36L1 (ZFP36 like 1 zinc finger CCCH-type)
- ZFP36L2 (ZFP36 like 2 zinc finger CCCH-type)
- ZNF385A (zinc finger protein 385A)
